Organism: Homo sapiens
Source: Harmonizome dataset GO Biological Process Annotations 2023
Set type: biological process
Association: gene-biological process associations from curated gene annotations
Measurement: association by literature curation

Genes (53):
- SLC32A1 (solute carrier family 32 member 1)
- SLC1A6 (solute carrier family 1 member 6)
- SLC1A3 (solute carrier family 1 member 3)
- NRXN2 (neurexin 2)
- SYN3 (synapsin III)
- SLC17A6 (solute carrier family 17 member 6)
- HRH3 (histamine receptor H3)
- SLC29A4 (solute carrier family 29 member 4)
- PDZD11 (PDZ domain containing 11)
- BRSK1 (BR serine/threonine kinase 1)
- GABRA2 (gamma-aminobutyric acid type A receptor subunit alpha2)
- SNAPIN (SNAP associated protein)
- SLC28A2 (solute carrier family 28 member 2)
- SLC17A8 (solute carrier family 17 member 8)
- SLC38A2 (solute carrier family 38 member 2)
- SLC38A1 (solute carrier family 38 member 1)
- STXBP2 (syntaxin binding protein 2)
- CHAT (choline O-acetyltransferase)
- SYN1 (synapsin I)
- SYNJ1 (synaptojanin 1)
- PPFIA3 (PPFI scaffold protein A3)
- SLC1A2 (solute carrier family 1 member 2)
- SLC6A4 (solute carrier family 6 member 4)
- SYN2 (synapsin II)
- SLC22A1 (solute carrier family 22 member 1)
- LIN7B (lin-7 cell polarity scaffold B)
- LIN7A (lin-7 cell polarity scaffold A)
- SLC6A2 (solute carrier family 6 member 2)
- SLC6A16 (solute carrier family 6 member 16)
- SNAP25 (synaptosome associated protein 25)
- UNC13A (unc-13 homolog A)
- STXBP3 (syntaxin binding protein 3)
- SLC6A3 (solute carrier family 6 member 3)
- SLC6A15 (solute carrier family 6 member 15)
- PTPRN2 (protein tyrosine phosphatase receptor type N2)
- SNPH (syntaphilin)
- GRM4 (glutamate metabotropic receptor 4)
- SLC18A3 (solute carrier family 18 member A3)
- SLC22A2 (solute carrier family 22 member 2)
- LIN7C (lin-7 cell polarity scaffold C)
- SLC22A3 (solute carrier family 22 member 3)
- SLC17A7 (solute carrier family 17 member 7)
- DVL1 (dishevelled segment polarity protein 1)
- ATP1A2 (ATPase Na+/K+ transporting subunit alpha 2)
- SLC29A2 (solute carrier family 29 member 2)
- SLC1A7 (solute carrier family 1 member 7)
- SLC1A1 (solute carrier family 1 member 1)
- STXBP1 (syntaxin binding protein 1)
- SLC5A7 (solute carrier family 5 member 7)
- SLC18A2 (solute carrier family 18 member A2)
- NRXN1 (neurexin 1)
- SLC29A1 (solute carrier family 29 member 1 (Augustine blood group))
- SYT1 (synaptotagmin 1)

Gene list: neurotransmitter transport
The directed movement of a neurotransmitter into, out of or within a cell, or between cells, by means of some agent such as a transporter or pore. Neurotransmitters are any chemical substance that is capable of transmitting (or inhibiting the transmission of) a nerve impulse from a neuron to another cell. (Gene Ontology, GO_0006836)
Link: http://amigo.geneontology.org/amigo/term/GO_0006836
